Alzheimer's disease
Homo sapiens, DISEASES (Jensen lab), knowledge channel; confidence from 1 to 5

A tauopathy that is characterized by memory lapses, confusion, emotional instability and progressive loss of mental ability and results in progressive memory loss, impaired thinking, disorientation, and changes in personality and mood starting and leads in advanced cases to a profound decline in cognitive and physical functioning and is marked histologically by the degeneration of brain neurons especially in the cerebral cortex and by the presence of neurofibrillary tangles and plaques containing beta-amyloid.

Identifier: DOID:10652
Synonyms: acute confusional senile dementia; AD; Alzheimer dementia (AD); Alzheimer disease; Alzheimer Sclerosis; Alzheimers dementia
Parent terms: is a dementia; is a tauopathy

Genes annotated directly (6):
- APOE (apolipoprotein E): confidence 4, AmyCo; UniProtKB-KW | confidence 5, MedlinePlus
- APP (amyloid beta precursor protein): confidence 4, AmyCo; UniProtKB-KW | confidence 5, MedlinePlus
- CTSD (cathepsin D): confidence 4, AmyCo; UniProtKB-KW
- MAPT (microtubule associated protein tau): confidence 4, AmyCo; UniProtKB-KW
- PSEN1 (presenilin 1): confidence 5, MedlinePlus | confidence 4, UniProtKB-KW
- PSEN2 (presenilin 2): confidence 5, MedlinePlus | confidence 4, UniProtKB-KW

Genes annotated directly: confidence 4, UniProtKB-KW (14):
DBN1, GSK3B, ADAM10, GSK3A, PPP5C, TM2D3, ABCA7, UNC5C, TREM2, SORL1, MT-ND1, MT-ND2, SNCA, RALGPS2

Genes annotated directly: confidence 4, AmyCo (8):
A2M, APCS, CLU, CST3, CTSB, HSPG2, IL6, SERPINA3
